Organism: Caenorhabditis elegans
Source: Gene Ontology annotations
Aspect: molecular function
Evidence codes: IDA direct assay; IEA electronic annotation

Genes annotated directly (2):
- bre-4 (Beta-1,4-N-acetylgalactosaminyltransferase bre-4): enables, IDA PMID:12167666
- sqv-5 (Chondroitin sulfate synthase sqv-5;Hexosyltransferase): enables, IEA

Further genes annotated to more specific terms (9):
gly-10, gly-11, gly-3, gly-4, gly-5, gly-6, gly-7, gly-8, gly-9

GO term: acetylgalactosaminyltransferase activity
Catalysis of the transfer of an N-acetylgalactosaminyl residue from UDP-N-acetyl-galactosamine to an oligosaccharide.
Identifier: GO:0008376
Synonyms: GalNAc transferase activity
Parent terms: is a UDP-glycosyltransferase activity; is a hexosyltransferase activity
Child terms with annotated genes: polypeptide N-acetylgalactosaminyltransferase activity (9); N-acetyl-beta-glucosaminyl-derivative 4-beta-N-acetylgalactosaminyltransferase activity (1); glucuronylgalactosylproteoglycan 4-beta-N-acetylgalactosaminyltransferase activity (1); glucuronosyl-N-acetylgalactosaminyl-proteoglycan 4-beta-N-acetylgalactosaminyltransferase activity (1)
